# MAX

Organism: Homo sapiens
Source: miEAA, miRTarBase mature

microRNAs (42):
hsa-miR-609, hsa-miR-22-3p, hsa-miR-4428, hsa-miR-320b, hsa-miR-651-3p, hsa-miR-4259, hsa-miR-4725-3p, hsa-let-7f-2-3p, hsa-miR-548d-3p, hsa-miR-6855-5p, hsa-miR-608, hsa-miR-4480, hsa-miR-320a-3p, hsa-miR-4429, hsa-miR-3912-5p, hsa-miR-4651, hsa-miR-548ac, hsa-miR-5572, hsa-miR-6780b-5p, hsa-miR-320c, hsa-miR-4533, hsa-miR-140-3p, hsa-miR-548bb-3p, hsa-miR-1185-2-3p, hsa-miR-6747-5p,
hsa-miR-548z, hsa-miR-3148, hsa-miR-2110, hsa-miR-6737-5p, hsa-miR-365a-3p, hsa-miR-5093, hsa-miR-4668-5p, hsa-miR-548as-3p, hsa-miR-6812-5p, hsa-miR-320d, hsa-miR-3170, hsa-miR-548h-3p, hsa-miR-6755-3p, hsa-miR-1185-1-3p, hsa-miR-6819-5p, hsa-miR-4271, hsa-miR-193b-3p
